GO term: L-glutamine catabolic process
Species: Macaca mulatta
Database: Gene Ontology annotations
Description: The chemical reactions and pathways resulting in the breakdown of L-glutamine.
Identifier: GO:0006543
Synonyms: glutamine breakdown; glutamine catabolism; glutamine degradation
Parent terms: is a L-glutamine metabolic process; is a amino acid catabolic process; is a proteinogenic amino acid catabolic process
Aspect: biological process
Evidence codes: IBA biological aspect of ancestor; IEA electronic annotation

Genes annotated directly (5):
- ALDH18A1 (aldehyde dehydrogenase 18 family member A1): involved in, IEA
- GLS (glutaminase): involved in, IBA; IEA
- GLS2 (glutaminase 2): involved in, IBA
- GLUD1 (glutamate dehydrogenase 1): involved in, IEA
- PYCR1 (pyrroline-5-carboxylate reductase 1): involved in, IEA
